Gene list: glycogen storage disease
Species: Homo sapiens
Database: Harmonizome dataset DISEASES Text-mining Gene-Disease Association Evidence Scores
Description: A glycogen metabolism disorder that has_material_basis_in enzymes deficiencies necessary in the processing of glycogen synthesis or breakdown within muscles, liver, and other cell types. (Human Disease Ontology, DOID_2747)
Set type: disease
Association: gene-disease associations from automated text-mining of biomedical literature
Measurement: association by text-mining

Genes (210):
GAA, G6PC1, PYGM, SLC37A4, PYGL, PYGB, PHKA2, GBE1, AGL, PFKM, AMPD1, PHKB, PHKG2, PHKA1, GYG1, PGAM2, GYS1, PRKAG2, SLC37A2, LAMP2, GCG, SLC37A3, BPGM, GANAB, SLC37A1,
PGAM1, GYS2, PHKG1, G6PC3, GANC, SLC2A2, DNASE1L1, M6PR, PRKAG3, INS, PGK1, HNF1A, CPT2, PFKP, FBP1, PGM1, RBCK1, UGT3A2, FBP2, INSC, PIK3C2A, GPRIN2, UGT2A1, NGLY1, UGT2A3,
UGT3A1, ACP3, ACACB, CCDC40, PAPSS1, PPA1, GALK1, BTD, DMD, MGAM, UGT2B28, PLBD2, ENO3, PRKAB1, GNGT1, SRSF4, DGUOK, ZFP64, MB, NSUN2, PC, LAMA2, GYPE, RBPMS, ALB,
OTC, PRKAA2, PRMT6, MATR3, AMPD3, SI, PRAMEF20, ACE, ACADM, CAV3, ABCA3, U2AF2, SEMA6A, IMMT, GPAA1, ALPG, ALPP, ALPL, MSTN, NHLRC1, ST6GALNAC1, TAP1, GGT1, CS, EPM2A,
PPAT, LPL, DECR1, GABRE, UGT2B11, CSF3, UGT2B10, MIR130B, UGP2, ETFDH, TPM3, UGT2B15, MYH6, ASS1, GLDC, PFKL, SPTB, APRT, DUOX1, AMY1C, AMY1B, AMY1A, IDUA, UGT2B4, MAN2B1,
UGT2B17, CARM1, DUOX2, THOP1, MYH7, CAMP, FTCD, ACP2, IDS, SHOC2, GNPAT, GSK3A, PCCB, YY1, TPM1, GOT2, ATP2A1, INSR, PRMT1, MYOT, RYBP, IL6ST, RORA, MIR214, LDB3,
SLC25A13, ROBO2, ANO5, LDHAL6B, SCP2, CKAP5, GAMT, DLL1, HTR1F, LDHAL6A, CKMT1A, AK1, AIM2, CKMT2, POU1F1, TFEB, CKMT1B, OGDH, CHGA, GK, MPV17, MLX, SULT2B1, CLCN1, ID3,
IGF2R, CKB, GBA1, GALNS, LDHC, CNBP, LATS1, CA7, CHIT1, LDHB, SDF4, HAS1, FOS, FKRP, ROBO1, UMOD, MCOLN1, GLS, CKM, BMPR2, CTSD, GNE, APOB, SRSF1, MTM1,
SCN4A, SLC17A5, PPARGC1A, GALT, YWHAQ, DES, CCNA2, HPRT1, MYLK, PPT1
